Organism: Homo sapiens
Source: Harmonizome dataset COMPARTMENTS Text-mining Protein Localization Evidence Scores
Set type: cellular component
Association: protein-cellular component associations from automated text-mining of biomedical literature
Measurement: association by text-mining

Genes (46):
- IGF1 (insulin like growth factor 1)
- GHRH (growth hormone releasing hormone)
- INS (insulin)
- SMC5 (structural maintenance of chromosomes 5)
- PRL (prolactin)
- SMCP (sperm mitochondria associated cysteine rich protein)
- IGF2 (insulin like growth factor 2)
- FBXW10B (F-box and WD repeat domain containing 10B)
- NSMCE2 (NSE2 SUMO ligase component of SMC5/6 complex)
- TRH (thyrotropin releasing hormone)
- PPFIA4 (PPFI scaffold protein A4)
- CSH1 (chorionic somatomammotropin hormone 1)
- SMC6 (structural maintenance of chromosomes 6)
- PPFIA2 (PPFI scaffold protein A2)
- CSH2 (chorionic somatomammotropin hormone 2)
- SMC2 (structural maintenance of chromosomes 2)
- PLPPR4 (phospholipid phosphatase related 4)
- FGF1 (fibroblast growth factor 1)
- FBXW10 (F-box and WD repeat domain containing 10)
- SST (somatostatin)
- PTGR1 (prostaglandin reductase 1)
- SMC3 (structural maintenance of chromosomes 3)
- GNRH1 (gonadotropin releasing hormone 1)
- YRDC (yrdC N6-threonylcarbamoyltransferase domain containing)
- SERPINB8 (serpin family B member 8)
- RRAS (RAS related)
- TRPC6 (transient receptor potential cation channel subfamily C member 6)
- INSR (insulin receptor)
- TRIM10 (tripartite motif containing 10)
- RRAS2 (RAS related 2)
- TRIM26 (tripartite motif containing 26)
- TRIM15 (tripartite motif containing 15)
- CARS1 (cysteinyl-tRNA synthetase 1)
- NBPF8 (NBPF member 8)
- ARTN (artemin)
- GH1 (growth hormone 1)
- IGFBP1 (insulin like growth factor binding protein 1)
- NCK1 (NCK adaptor protein 1)
- LIN7A (lin-7 cell polarity scaffold A)
- FCER1A (Fc epsilon receptor Ia)
- FCER1G (Fc epsilon receptor Ig)
- TTR (transthyretin)
- GH2 (growth hormone 2)
- SNRNP40 (small nuclear ribonucleoprotein U5 subunit 40)
- PPFIA3 (PPFI scaffold protein A3)
- MUL1 (mitochondrial E3 ubiquitin protein ligase 1)

Gene set: subrhabdomeral cisterna
A membrane-bounded compartment that is found at the base of the rhabdomere and contains stored calcium, InsP3 receptors and smooth endoplasmic reticulum Ca2+-ATPase. (Gene Ontology, GO_0016029)
